APC truncation mutants have impaired AXIN binding
Homo sapiens, Harmonizome dataset Reactome Pathways 2014

Link: http://www.reactome.org/PathwayBrowser/#/R-HSA-5467337
Set type: pathway

Genes (82):
AMER1, APC, AXIN1, AXIN2, BTRC, CSNK1A1, CTBP1, CTBP2, CTNNB1, CUL1, FRAT1, FRAT2, GSK3B, HDAC1, LEF1, PPP2CA, PPP2CB, PPP2R1A, PPP2R1B, PPP2R5A, PPP2R5B, PPP2R5C, PPP2R5D, PPP2R5E, PSMA1,
PSMA2, PSMA3, PSMA4, PSMA5, PSMA6, PSMA7, PSMA8, PSMB1, PSMB10, PSMB11, PSMB2, PSMB3, PSMB4, PSMB5, PSMB6, PSMB7, PSMB8, PSMB9, PSMC1, PSMC2, PSMC3, PSMC4, PSMC5, PSMC6, PSMD1,
PSMD10, PSMD11, PSMD12, PSMD13, PSMD14, PSMD2, PSMD3, PSMD4, PSMD5, PSMD6, PSMD7, PSMD8, PSMD9, PSME1, PSME2, PSME3, PSME4, PSMF1, RBX1, RPS27A, SKP1, TCF7, TCF7L1, TCF7L2, TLE1,
TLE2, TLE3, TLE4, TLE5, UBA52, UBB, UBC
